GO term: armadillo repeat domain binding
Species: Gallus gallus
Database: Gene Ontology annotations
Description: Binding to an armadillo repeat domain, an approximately 40 amino acid long tandemly repeated sequence motif first identified in the Drosophila segment polarity protein armadillo. Arm-repeat proteins are involved in various processes, including intracellular signaling and cytoskeletal regulation.
Identifier: GO:0070016
Synonyms: Arm repeat domain binding; armadillo domain binding; armadillo repeat binding
Parent terms: is a protein domain specific binding
Aspect: molecular function
Evidence codes: IEA electronic annotation

Genes annotated directly: enables, IEA (4):
STRN, LOC107051250, TCF7L2, CNOT1
